hsa-miR-196b
Homo sapiens, Harmonizome dataset TargetScan Predicted Conserved microRNA Targets

Link: http://www.targetscan.org/cgi-bin/targetscan/vert_70/targetscan.cgi?mirg=hsa-miR-196b
Set type: microRNA
Association: target gene-microRNA associations predicted using conserved miRNA seed sequences
Measurement: association by computational motif search

Genes (293):
SLC9A6 NR2C2 HOXB7 PACRGL CCDC47 HOXB8 EXOC8 HOXA5 DCDC2 LGALS8 LRP1B GATA6 DDX19B HAND1 GLG1 POLR3D RAVER2 HOXC8 CREBL2 RXFP2 KCNJ2 DDX19A PHF20 DIP2A HOXB6
SLC49A4 VSNL1 GLTP HOXA9 CASK TAFA5 KLHL23 PTPRG PAPOLG PHOSPHO2-KLHL23 NTN4 RCC2 TSPAN12 HP1BP3 ZDHHC21 ABL1 HOXA7 OTUD6B TRERF1 ACTR10 LRIG3 TMX1 NEDD4L CDYL SNTB2
EPHA7 MRS2 OPCML MAP4K3 RGL2 CALM1 ZNF512 ERG ING5 ZMYND11 ABCB9 TOX3 EPS15 EPC2 TMEM245 LRIG2 MBNL2 ATP8B4 HDX BIRC6 CDKN1B EXOC5 SPTSSA CALM3 COL1A2
EPHA3 ZNF354A PBX1 EEIG2 PPP6R2 CORIN CEP350 NCS1 ARHGEF38 COL14A1 SLC35D2 RSPO2 HMGA2 SSR1 MGAT4A NRAS IQCJ-SCHIP1 SCHIP1 AZI2 GALC CNTRL COL3A1 FAM241A RTL8A RASSF3
CCNJ MAP3K1 CPM RIOK3 TMEM143 FLRT1 ICOS ARHGAP28 HMGA1 TGFBR3 VCF1 NXPE3 SUDS3 YOD1 PAX7 NKAPD1 ARFIP2 KCNQ5 LORICRIN PLEKHA8 ARHGEF15 FOXO1 UHRF2 RTL8C NAP1L1
LTN1 SYT9 LRRC4B RTL8B SMAD6 KCNE3 FAM169A EEA1 PARD6B BNC2 IGFBP3 IGF2BP3 LCORL SEMA3A SNX16 PBX3 NME4 AFF2 LRRTM3 PDGFRA GPR156 OTX1 USP15 NRXN1 KCTD21
MARS2 ACSL6 LCOR RAD23B CTDSP2 GSPT1 SFMBT1 PRUNE2 CDV3 E2F7 SYNCRIP NEURL1B CPD HABP4 CDC34 RNF5 SERP1 TRANK1 KATNBL1 GPCPD1 PALD1 ELF4 GCNT4 GAS7 SPRED1
AQP4 KLHDC8B CTPS1 LIN28B LIN28A ZNF689 EEF2K ZNF507 RANBP2 PLPP6 GAN RAP1GAP2 SLC30A6 BCL11A EYA4 CELF2 SCRT1 RAPGEF5 BACH1 PRTG CBFA2T3 RASGRP1 KMT5A CLCN5 OSMR
CCM2L DCAF15 COL24A1 ERLIN2 KDM5A FNIP1 RPGRIP1L PPP1R15B CDC25A IGDCC4 ACER2 UBE2G2 ZNF710 LARP4 PARP8 SMURF1 FOXP2 GRPEL2 RGS6 SMARCC1 ZNF248 WDR37 COL1A1 MAGT1 FGF14
SLC2A12 CHRD ZNF200 TEAD3 SPINDOC NHS NRK RALBP1 ZCCHC3 STEAP2 TMEM121B FAXC SOX11 ARHGAP20 IGF2BP1 GYG2 ADCY9 BPNT2 RANBP10 SLC25A22 EIF2S2 FAM110B BCAT1 SOCS4 SLC31A1
USP31 C1GALT1 DNAJC27 SMCR8 APBA1 CDC73 YIPF6 TSC1 TMOD2 PCDH19 WIPF1 RICTOR ABL2 DLGAP2 SLF2 NOL4L ZNF81 EBF1 DOK6 TSPAN18 HOOK1 B3GNT7 ZNF516 ZNF148 NEMP1
IGF1 DOCK3 PPP1R16B TAOK1 MTMR3 MIEF1 SLC8A2 PEG10 BLOC1S6 ZBTB39 ZNF652 BEND4 TTL AAK1 SCRT2 ELK4 PCYT1B FBXO45
